Organism: Homo sapiens
Source: Harmonizome dataset TISSUES Curated Tissue Protein Expression Evidence Scores
Set type: tissue
Association: protein-tissue associations by integrating evidence from manual literature curation
Measurement: association by literature curation

Genes (75):
EXOG, PKIB, TAF11, UTP11, CYB5D2, ZNF195, RCVRN, PABPC5, PON2, YWHAE, CFLAR, UPK3B, TRH, SPP1, TUSC2, MC4R, WNT10B, SEPTIN4, ATP5MC3, PSMD10, DNAAF1, CLNS1A, MTHFR, UBE2A, SHISA6,
GALNT11, LPAR6, METTL18, DNAAF4, FDFT1, BCL7B, CELF6, MRPL11, PPIA, SERPINI1, MBP, GAP43, KRABD1, BEST1, TAFA5, CFC1, BASP1, ABCF3, GJB1, CKB, SERINC1, OAT, COQ6, RAB5A, WNT4,
UQCRC1, NGLY1, BCL7A, CFC1B, CPT1C, HLA-B, CIART, TMX1, HAUS8, DYNLT3, ZNF658, CHCHD7, GOT2, ASMT, PLEKHB1, DDOST, RAB2B, ACOT7, PHF6, RALYL, GNPDA2, RGS19, PLLP, CENPN, NECAB2

Gene list: subthalamic nucleus
A biconvex mass of gray matter on the medial side of the junction of the internal capsule and the crus cerebri; its chief connections are with the globus pallidus. (BRENDA Tissue and Enzyme Source Ontology, BTO_0002252)
